# HIST1H2AG

Organism: Homo sapiens
Source: miEAA, NPInter mature

microRNAs (5):
hsa-miR-149-3p, hsa-miR-877-3p, hsa-miR-221-3p, hsa-miR-100-5p, hsa-miR-10b-3p
